Organism: Mus musculus
Source: miEAA, miRTarBase mature

microRNAs (3):
- mmu-miR-133a-3p
- mmu-miR-101c
- mmu-miR-186-5p

microRNA set: Nelfa
